LONRF3 (Homo sapiens): relations recorded in MSigDB transcription factor motif sets

LONRF3 has its expression controlled by BACH1; CEBPA; CEBPB; FOXA1; FOXO4; GATA3; HAND1; HLF; HOXA9; JUN; MAX; MECOM; MEIS1; MYC; MYOD1; NFE2; NFIL3; PITX2; RORA; SP1; STAT5A; STAT6; TCF3.